Organism: Caenorhabditis elegans
Source: WormEnrichr library GO Biological Process AutoRIF Predicted zscore
Set type: genes predicted for the term from their co-expression with genes already linked to it

Genes (200):
chdp-1, smc-3, Y71A12B.12, cbp-1, hel-1, W05H9.4, smk-1, pis-1, plk-1, sax-7, cyk-4, dcap-2, F59E12.1, nhr-20, cfp-1, daf-19, C50B6.3, C25A11.2, unc-40, mcm-3, pcaf-1, mrg-1, set-16, scc-1, gei-6,
let-418, cnt-2, snrp-200, sftb-1, trr-1, citk-1, jhdm-1, citk-2, mbk-2, efn-4, W05H9.2, R07E4.5, rgr-1, apc-17, T20F7.1, C04A11.2, hmr-1, ten-1, coh-1, pola-1, athp-2, mcm-10, rbr-2, R09F10.3, bed-1,
ztf-3, lex-1, sop-2, jmjd-2, noca-1, set-21, unc-71, chd-7, gid-1, hcp-6, cdh-4, tim-1, panl-3, unc-84, tlk-1, bet-2, eya-1, nlr-1, rde-10, rbbp-5, capg-1, ebax-1, mbtr-1, tam-1, tres-1,
sup-17, gsox-1, ceh-44, F12F6.1, epc-1, sur-2, aap-1, Y119C1A.1, picc-1, arle-14, Y77E11A.7, swsn-7, tbp-1, baz-2, F31A3.5, him-1, ced-9, cic-1, dscc-1, C50F2.2, tol-1, zen-4, lsd-1, lag-1, teg-4,
hrpa-1, emb-5, rsa-2, pir-2, mei-1, hlh-2, let-526, bltp-2, gon-4, ergo-1, sam-10, nrd-1, inx-3, swsn-4, aph-1, daf-1, cdc-25.2, vab-1, tba-1, taf-3, otub-4, ari-1.4, snpc-4, mes-4, mig-14,
nyn-2, srgp-1, ubr-5, prp-8, gfl-1, apr-1, swsn-1, mab-20, ztf-18, sin-3, hrpf-2, trcs-2, alg-2, smc-4, htz-1, lin-54, pig-1, hsr-9, sax-3, xpo-1, mcm-7, ani-1, rad-54.L2, ssup-72, pqn-65,
gogo-1, cam-1, mtm-3, ztf-8, viln-1, inx-7, K08F9.4, T20F5.6, spat-3, gei-4, asd-1, orc-4, cls-3, cdl-1, dom-3, mcd-1, top-2, supr-1, rif-1.1, lat-1, mys-1, hmp-2, phf-10, isw-1, fcd-2,
mvb-12, dpy-21, ulp-2, efl-1, lin-65, pbrm-1, ceh-58, lsy-12, npp-10, csk-1, R05D3.8, grk-1, pcmd-1, pole-1, ced-4, npp-8, wnk-1, ing-3, rig-4, knl-2, dpff-1, brf-1, pqe-1, icp-1, sdc-1

Gene list: establishment or maintenance of apical/basal cell polarity (GO:0035088)
